Organism: Homo sapiens
Source: Harmonizome dataset GeneRIF Biological Term Annotations
Set type: biological term
Association: gene-biological term associations from literature-supported statements describing functions of genes
Measurement: association by literature curation

Genes (33):
ACE ADIPOQ ADM BGLAP CCR5 CRP CX3CR1 CYBA ENTPD1 F12 F2 F3 F5 F8 FGF23 IL10 IL1B IL6 KL LEP MMP9 MTHFR MYH11 NPPB ORAI1
PLAT RETN SERPINE1 TFPI TGFB1 THBD TNF VEGFA

Gene set: occlusive
